GO term: L-glutamate dehydrogenase (NAD+) activity
Species: Candida tropicalis MYA-3404
Database: Gene Ontology annotations
Description: Catalysis of the reaction: L-glutamate + NAD+ + H2O = 2-oxoglutarate + NH4+ + NADH + H+.
Identifier: GO:0004352
Parent terms: is a L-glutamate dehydrogenase [NAD(P)+] activity
Aspect: molecular function
Evidence codes: IEA electronic annotation

Genes annotated directly (1):
- GDH2 (glutamate dehydrogenase (NAD(+))): enables, IEA
